# ciliary pocket membrane

Organism: Macaca mulatta
Source: Gene Ontology annotations
Aspect: cellular component
Evidence codes: IEA electronic annotation

That part of the plasma membrane found in the ciliary pocket (also called flagellar pocket).

Genes annotated directly (2):
- EHD1 (EH domain containing 1): located in, IEA
- EHD3 (EH domain containing 3): located in, IEA

Identifier: GO:0020018
Synonyms: cilial pocket membrane; cilium pocket membrane; flagellar pocket membrane
Parent terms: is a ciliary membrane; part of ciliary pocket
